SNU-175 (part 2 of 2)
Homo sapiens, Harmonizome dataset COSMIC Cell Line Gene Mutation Profiles

cell line derived from large_intestine (Cancer Cell Line Encyclopedia)

Set type: cell line
Association: gene-cell line associations by mutation of gene in cell line
Measurement: gene mutation by data aggregation

Genes, continued:
MSH4, MSH6, MSL2, MSL3, MSLNL, MSN, MSR1, MSRA, MSS51, MST1, MST1R, MSX1, MT1H, MTA2, MTAP, MTCH1, MTCL1, MTCL2, MTDH, MTF1, MTF2, MTG1, MTHFD1, MTHFD1L, MTHFSD,
MTMR10, MTMR11, MTMR14, MTMR4, MTMR8, MTO1, MTOR, MTR, MTREX, MTSS1, MTSS2, MTTP, MTUS2, MUC12, MUC16, MUC17, MUC19, MUC2, MUC3A, MUC3B, MUC4, MUC5AC, MUC5B, MUS81, MUTYH,
MVD, MXRA5, MYBL2, MYBPC1, MYBPC2, MYBPC3, MYCBP2, MYCN, MYEF2, MYF6, MYH1, MYH10, MYH11, MYH13, MYH14, MYH15, MYH2, MYH3, MYH4, MYH6, MYH7, MYH7B, MYH9, MYL12A, MYL2,
MYL3, MYL5, MYL6, MYL7, MYLIP, MYLK, MYO10, MYO15A, MYO18A, MYO18B, MYO19, MYO1A, MYO1B, MYO1C, MYO1D, MYO1F, MYO3A, MYO3B, MYO5B, MYO5C, MYO6, MYO7A, MYO7B, MYO9A, MYO9B,
MYOF, MYOM1, MYOM2, MYOM3, MYOZ1, MYPOP, MYSM1, MYT1L, MZF1, N4BP2, N4BP2L2, N4BP3, NAA10, NAA16, NAA25, NAA35, NAA40, NACA, NACC1, NADSYN1, NAGK, NAIP, NALCN, NAP1L1, NAP1L2,
NAP1L4, NAP1L6P, NAPA, NAPSB, NARF, NARS2, NAT10, NAT8, NAT9, NAV1, NAV2, NAV3, NBAS, NBEA, NBEAL1, NBEAL2, NBPF12, NBPF9, NBR1, NCAM1, NCAPD2, NCAPD3, NCAPG, NCBP1, NCBP2L,
NCK1, NCKAP1L, NCLN, NCOA1, NCOA3, NCOA6, NCOR2, NCR2, NDEL1, NDFIP1, NDN, NDNF, NDRG4, NDST3, NDUFA9, NDUFS1, NDUFV3, NEB, NECAB2, NECAP1, NECTIN4, NEDD4, NEGR1, NEIL2, NEIL3,
NEK1, NEK10, NEK5, NEK6, NEK9, NELFE, NELL2, NEMF, NEMP2, NEO1, NES, NET1, NETO2, NEU4, NEURL1, NEXMIF, NF1, NFASC, NFAT5, NFATC1, NFATC4, NFE2L3, NFIB, NFIC, NFIL3,
NFKBIL1, NFRKB, NFX1, NGEF, NGFR, NGLY1, NGRN, NHLRC2, NHS, NHSL1, NHSL2, NHSL3, NIBAN2, NIBAN3, NID1, NID2, NIN, NINL, NIPAL1, NIPAL3, NIPAL4, NIPBL, NISCH, NIT1, NKAP,
NKD1, NKX2-3, NKX3-1, NLGN4X, NLGN4Y, NLK, NLRC3, NLRP1, NLRP13, NLRP4, NLRP8, NLRX1, NME7, NME8, NME9, NMNAT2, NMRAL1, NMRK2, NMT1, NMUR1, NOAZFP, NOC2L, NOCT, NOD1, NOD2,
NODAL, NOG, NOL10, NOL6, NOL8, NOLC1, NOM1, NOMO1, NONO, NOP56, NOS1, NOS2, NOS3, NOSIP, NOSTRIN, NOTCH1, NOTCH2, NOTCH3, NOTCH4, NOVA2, NOX3, NPAS3, NPAS4, NPAT, NPBWR2,
NPC1, NPHP1, NPHP3, NPHP4, NPHS1, NPHS2, NPIPB15, NPL, NPR1, NPRL3, NPSR1, NPTN, NPTX2, NPTXR, NR0B1, NR1D1, NR1H3, NR1H4, NR2C2, NR2E1, NR2F1, NR2F6, NR4A1, NR4A3, NR6A1,
NRAP, NRBF2, NRCAM, NRIP1, NRP1, NRP2, NRROS, NRXN1, NRXN3, NSD2, NSD3, NSF, NSG2, NSMAF, NSMCE2, NSMF, NSUN5, NT5C1A, NT5C1B, NT5C3A, NT5DC2, NT5DC3, NTN1, NTN4, NTN5,
NTNG1, NTRK3, NUAK1, NUB1, NUBP2, NUDC, NUDCD3, NUDT10, NUDT12, NUDT14, NUDT16, NUDT21, NUDT9, NUMB, NUP133, NUP155, NUP160, NUP205, NUP210, NUP214, NUP62, NUP98, NWD1, NXF1, NXF3,
NXF5, NXN, NXPH1, NXPH4, NYAP2, NYNRIN, NYX, OAF, OAS2, OAS3, OASL, OBSCN, OCRL, ODAD1, ODAD2, ODAD4, OFD1, OIT3, OLFM4, OLR1, OMD, ONECUT1, OPA1, OPLAH, OPN3,
OPN4, OPN5, OPRL1, OR10A7, OR10G6, OR10H1, OR10J3, OR10T2, OR10V1, OR11G2, OR12D2, OR14A16, OR14A2, OR14J1, OR1F1, OR1J1, OR1K1, OR1N1, OR2A14, OR2A25, OR2A4, OR2A5, OR2A7, OR2AJ1, OR2AT4,
OR2B11, OR2D3, OR2J1, OR2L13, OR2L2, OR2S2, OR2T11, OR2T12, OR2T33, OR2T34, OR4A13P, OR4A15, OR4A47, OR4C3, OR4C5, OR4C6, OR4D9, OR4K5, OR51D1, OR51F2, OR51H1, OR51V1, OR52N1, OR52N4, OR56A1,
OR56A3, OR56B4, OR5A1, OR5A2, OR5K2, OR5K3, OR5M3, OR5M9, OR5W2, OR6B1, OR6C2, OR6C6, OR6K6, OR7A5, OR7D2, OR8A1, OR8D1, OR8J3, OR8U1, OR8U3, OR9G1, ORC1, ORC5, ORM1, OS9,
OSBPL10, OSBPL11, OSBPL1A, OSBPL2, OSBPL3, OSBPL6, OSBPL7, OSGEP, OSGIN2, OSM, OSMR, OTOA, OTOF, OTOG, OTOGL, OTOL1, OTUD4, OTUD5, OTUD6A, OTUD7B, OTX1, OVCH1, OVGP1, OXCT1, OXER1,
OXSM, P2RX4, P2RX5, P2RY14, P2RY2, P3H1, P4HA2, P4HB, P4HTM, PAAF1, PABIR2, PABPC1, PABPC1L, PABPC4, PABPC5, PACS1, PACS2, PACSIN2, PACSIN3, PADI2, PADI3, PAF1, PAGE4, PAK3, PAK5,
PAK6, PALLD, PALM2AKAP2, PALS1, PAMR1, PAN2, PAPOLA, PAPOLB, PAPOLG, PAPPA2, PAQR8, PAQR9, PARD3B, PARG, PARP3, PARPBP, PARVB, PASK, PATJ, PAX1, PAX5, PAX6, PAX7, PAX9, PAXBP1,
PAXIP1, PBRM1, PBX2, PBX3, PCBP3, PCCA, PCDH1, PCDH10, PCDH11X, PCDH12, PCDH15, PCDH17, PCDH19, PCDH20, PCDH7, PCDH8, PCDHA1, PCDHA11, PCDHA13, PCDHA3, PCDHA4, PCDHA5, PCDHA6, PCDHA7, PCDHA9,
PCDHAC1, PCDHAC2, PCDHB1, PCDHB10, PCDHB11, PCDHB12, PCDHB13, PCDHB15, PCDHB2, PCDHB3, PCDHB6, PCDHB7, PCDHB8, PCDHG@, PCDHGA1, PCDHGA11, PCDHGA12, PCDHGA2, PCDHGA4, PCDHGA5, PCDHGA7, PCDHGA8, PCDHGA9, PCDHGB1, PCDHGB3,
PCDHGB6, PCDHGC3, PCDHGC4, PCDHGC5, PCED1A, PCF11, PCGF2, PCGF6, PCIF1, PCK2, PCLO, PCM1, PCMTD1, PCMTD2, PCNT, PCNX1, PCNX2, PCP4, PCSK1, PCSK4, PCSK5, PCSK6, PCSK7, PCYOX1L, PCYT1A,
PCYT2, PDCD1, PDCD11, PDCD1LG2, PDCD6, PDCD7, PDCL, PDE11A, PDE12, PDE1C, PDE2A, PDE3A, PDE4A, PDE4B, PDE4DIP, PDE5A, PDE6D, PDE8A, PDE8B, PDGFRA, PDHA2, PDIA3, PDK1, PDK2, PDLIM1,
PDLIM5, PDP1, PDPR, PDS5A, PDSS2, PDX1, PDZD2, PDZD4, PDZD7, PDZRN3, PDZRN4, PEAR1, PEBP1, PEF1, PEG3, PENK, PEPD, PER1, PER2, PER3, PEX14, PEX3, PEX5L, PFAS, PFKFB2,
PFKFB3, PFKL, PFKM, PFN4, PGAP6, PGBD4, PGBD5, PGK1, PGM1, PGM2L1, PGM3, PGR, PHACTR1, PHACTR4, PHC1P1, PHETA2, PHF10, PHF12, PHF14, PHF2, PHF20, PHF20L1, PHF21A, PHF24, PHF7,
PHIP, PHKA1, PHKA2, PHLDB2, PHRF1, PHTF1, PI4K2A, PI4KA, PIAS2, PIBF1, PICK1, PIDD1, PIEZO1, PIEZO2, PIF1, PIGB, PIGG, PIGK, PIGL, PIGO, PIGS, PIGW, PIK3C2B, PIK3CG, PIK3R1,
PIK3R4, PIK3R5, PIKFYVE, PILRB, PINX1, PIP5K1A, PIP5K1B, PIP5K1C, PIPOX, PISD, PITPNA, PITPNM1, PITPNM2, PITRM1, PIWIL3, PIWIL4, PJA1, PKD1, PKD1L1, PKD1L3, PKD2, PKHD1, PKHD1L1, PKLR, PKN1,
PKNOX1, PKP1, PKP2, PKP3, PLA2G15, PLA2G3, PLA2G4C, PLA2G4E, PLA2G4F, PLA2G6, PLA2R1, PLAAT2, PLAG1, PLAU, PLAUR, PLB1, PLBD2, PLCB2, PLCB4, PLCE1, PLCG1, PLCG2, PLCL2, PLCZ1, PLD2,
PLD3, PLEC, PLEKHA1, PLEKHA6, PLEKHA8P1, PLEKHB2, PLEKHD1, PLEKHG1, PLEKHG4, PLEKHG4B, PLEKHH1, PLEKHM2, PLEKHM3, PLEKHO2, PLG, PLIN1, PLIN4, PLK4, PLOD2, PLP2, PLPP7, PLPPR4, PLRG1, PLXNA1, PLXNA2,
PLXNA3, PLXNA4, PLXNB1, PLXNB2, PLXNB3, PLXNC1, PM20D1, PM20D2, PMFBP1, PML, PMM1, PMPCA, PNISR, PNLDC1, PNLIPRP1, PNLIPRP3, PNMA1, PNMA2, PNMA3, PNMA5, PNMA8B, PNMT, PNN, PNPLA2, PNPLA5,
PNPLA6, PNPLA7, PNPLA8, PNPO, PNPT1, PODN, PODXL2, POFUT4, POGLUT2, POGZ, POLA1, POLB, POLD1, POLD3, POLE, POLE3, POLH, POLM, POLN, POLQ, POLR1E, POLR1G, POLR2A, POLR2G, POLR2M,
POLR3A, POLR3C, POLR3D, POLR3H, POM121, POM121C, POM121L12, POMGNT1, POMT1, PON1, POP4, POR, POSTN, POTEE, POTEI, POU2F2, POU4F2, POU4F3, POU5F1, POU6F2, PPAN, PPAN-P2RY11, PPEF1, PPEF2, PPFIA1,
PPFIA2, PPFIA3, PPFIA4, PPID, PPIG, PPIL1, PPIL6, PPIP5K2, PPL, PPM1B, PPM1D, PPM1G, PPM1H, PPME1, PPOX, PPP1R12B, PPP1R12C, PPP1R14B, PPP1R16B, PPP1R21, PPP1R3D, PPP1R7, PPP1R9A, PPP2R2B, PPP2R3A,
PPP2R5C, PPP4C, PPP4R3B, PPP6R1, PRAG1, PRC1, PRDM10, PRDM14, PRDM5, PRDX6, PREB, PRELID1, PREP, PREX1, PREX2, PRF1, PRICKLE1, PRIM1, PRIMPOL, PRKACB, PRKAG2, PRKAG3, PRKCA, PRKCB, PRKCD,
PRKCH, PRKD1, PRKDC, PRKN, PRMT3, PRMT5, PROCR, PRODH, PROKR2, PROM1, PRORP, PROZ, PRPF3, PRPF39, PRPF40B, PRPF6, PRPF8, PRPSAP2, PRR12, PRR13, PRR14L, PRR23C, PRR25, PRR5, PRRC2A,
PRRC2B, PRRC2C, PRRG1, PRRG4, PRRT3, PRSS12, PRSS22, PRSS35, PRSS37, PRSS42P, PRSS45P, PRSS53, PRSS8, PRTG, PRUNE2, PRX, PSAP, PSD, PSD3, PSEN1, PSEN2, PSG1, PSG2, PSG6, PSG8,
PSKH2, PSMA1, PSMA2, PSMA3, PSMA4, PSMB1, PSMB3, PSMB9, PSMC1, PSMC2, PSMD12, PSMD13, PSMD3, PSMG2, PSPC1, PSPH, PSRC1, PSTPIP1, PTAFR, PTBP2, PTCD1, PTCD3, PTCH1, PTCH2, PTCHD4,
PTDSS2, PTGDR2, PTGES2, PTGES3L-AARSD1, PTGFRN, PTGIS, PTGS1, PTGS2, PTH2R, PTHLH, PTK7, PTPDC1, PTPN2, PTPN23, PTPN3, PTPN7, PTPN9, PTPRA, PTPRD, PTPRF, PTPRG, PTPRJ, PTPRK, PTPRO, PTPRQ,
PTPRS, PTPRT, PTPRU, PTTG1IP, PTX4, PUDP, PUM1, PUS7L, PWP1, PWP2, PWWP2B, PWWP3B, PXDN, PXDNL, PYCR3, PYGB, PYGL, PYGM, PYGO2, PYROXD1, PYROXD2, PZP, QRFPR, QRSL1, QSER1,
QSOX1, QTGAL, QTMAN, QTRT1, RAB11FIP1, RAB11FIP5, RAB15, RAB17, RAB34, RAB3IL1, RAB43, RAB5A, RAB6B, RABGAP1L, RABL2A, RABL6, RACK1, RAD21L1, RAD23A, RAD50, RAD51, RAD54B, RAD54L, RAD54L2, RAE1,
RAI1, RAI2, RALB, RALBP1, RALGAPA1, RALGAPA2, RALGPS2, RALYL, RANBP17, RANBP2, RANBP6, RAP1GAP, RAP2A, RAPGEF1, RAPGEF2, RAPGEF6, RASA1, RASA3, RASD2, RASGRF1, RASGRF2, RASGRP4, RASIP1, RASSF2, RASSF3,
RB1, RB1CC1, RBBP6, RBBP7, RBBP8, RBFA, RBL1, RBM12, RBM15B, RBM19, RBM20, RBM22, RBM23, RBM41, RBM43, RBM44, RBM47, RBM6, RBMS2, RBMXL2, RBMXL3, RBP3, RBP5, RBSN, RC3H1,
RCAN1, RCBTB1, RCC1, RCC2, RCHY1, RCN3, RDH12, RECK, RECQL4, RECQL5, REG3G, REL, RELA, RELB, RELN, RELT, REN, RENBP, REPS1, REPS2, RERE, REST, RETREG3, REXO1, RFC1,
RFPL4A, RFX1, RFX3, RFX6, RGL1, RGL3, RGP1, RGS12, RGS17, RGS20, RGS3, RGS9, RHBDD1, RHBDF1, RHBDL1, RHCE, RHO, RHOBTB1, RHOBTB2, RHOJ, RHOT2, RHOV, RHOXF2, RHPN2, RIC1,
RIC8B, RIF1, RIMBP2, RIMS1, RIMS2, RIMS3, RIMS4, RIN1, RIN2, RIN3, RING1, RINT1, RIOX2, RIPK1, RIPK2, RIPOR2, RIPOR3, RIPPLY3, RIT2, RLF, RMDN3, RMI1, RMI2, RMND5B, RNASE11,
RNASE8, RNASEH2A, RNASEL, RNASET2, RND3, RNF10, RNF113B, RNF123, RNF128, RNF13, RNF146, RNF157, RNF17, RNF19B, RNF208, RNF213, RNF220, RNF26, RNF31, RNF34, RNF40, RNFT1, RNGTT, RNMT, RNPS1,
ROBO2, ROBO4, ROCK1, ROCK2, ROGDI, ROR2, RORC, RP1, RPA1, RPA4, RPAP2, RPAP3, RPE65, RPF1, RPGRIP1L, RPIA, RPL17, RPL18, RPL22, RPL32P3, RPL37, RPL3L, RPL4, RPLP0, RPN1,
RPRD1A, RPRD1B, RPS12, RPS13, RPS6KA1, RPS6KA2, RPS6KA4, RPS6KA5, RPS6KA6, RPS6KB2, RPS6KL1, RPSA2, RPTOR, RPUSD3, RRAD, RRBP1, RREB1, RRP12, RRP15, RSAD1, RSPH10B2, RSPH4A, RSPH6A, RSPO2, RTKN2,
RTL1, RTL3, RTN4IP1, RTN4R, RTTN, RUBCN, RUBCNL, RUFY2, RUNDC1, RUNDC3B, RUNX1T1, RUNX2, RUNX3, RUSC2, RUVBL1, RWDD4, RXRA, RXRG, RYR1, RYR2, RYR3, S1PR2, S1PR3, SACK1G, SACK1H,
SACS, SAFB2, SALL1, SALL3, SAMD1, SAMD10, SAMD15, SAMD4B, SAMD7, SAMD9, SAMD9L, SAP130, SAP18, SAP25, SARS1, SARS2, SART1, SASH1, SASS6, SATB1, SATB2, SATL1, SAV1, SAXO1, SAXO6,
SBF1, SBK1, SCAF1, SCAF4, SCAMP2, SCAMP4, SCAND3, SCAP, SCARA3, SCARF1, SCARF2, SCD5, SCFD1, SCMH1, SCML2, SCML4, SCN10A, SCN1A, SCN1B, SCN2A, SCN3A, SCN3B, SCN4A, SCN5A, SCN7A,
SCN8A, SCN9A, SCNN1D, SCNN1G, SCO2, SCP2, SCRG1, SCRIB, SCRN1, SCRN2, SCUBE2, SCUBE3, SCYL3, SDAD1, SDC1, SDF2L1, SDF4, SDHA, SDK1, SEBOX, SEC13, SEC14L4, SEC16A, SEC16B, SEC24C,
SEC24D, SEC31A, SECISBP2, SECTM1, SEL1L2, SELE, SELP, SEMA3B, SEMA3D, SEMA3F, SEMA3G, SEMA4C, SEMA4D, SEMA4F, SEMA4G, SEMA5A, SEMA6A, SEMA6C, SEMA6D, SEMA7A, SEMG1, SENP1, SENP5, SENP6, SEPHS1,
SEPTIN10, SEPTIN3, SEPTIN4, SEPTIN7P9, SEPTIN9, SERAC1, SERINC5, SERPINA1, SERPINA10, SERPINA7, SERPINB1, SERPINB4, SERPINB8, SERPIND1, SESN3, SETBP1, SETD1A, SETD1B, SETD3, SETD6, SETD7, SEZ6, SF3A1, SF3A3, SF3B3,
SFI1, SFRP4, SFTPA1, SFTPD, SFXN1, SFXN2, SFXN3, SGF29, SGIP1, SGK1, SGK3, SGPL1, SGSM1, SGSM2, SH2B2, SH2D3C, SH2D4A, SH2D5, SH2D7, SH3BGRL3, SH3BP1, SH3BP2, SH3BP4, SH3BP5L, SH3GL1,
SH3KBP1, SH3PXD2A, SH3RF1, SH3RF3, SH3TC1, SH3TC2, SH3YL1, SHANK1, SHANK2, SHANK3, SHC1, SHC4, SHH, SHKBP1, SHMT1, SHPRH, SHROOM1, SHROOM2, SHROOM3, SI, SIAE, SIGLEC10, SIGLEC11, SIGLEC12, SIGLEC16,
SIGLEC6, SIGLEC7, SIGLEC8, SIK2, SIK3, SIL1, SIM2, SIMC1, SIN3A, SIN3B, SIPA1L1, SIPA1L2, SIPA1L3, SIRT2, SIT1, SIX1, SIX4, SKA2, SKIC2, SKIC3, SKIL, SLAIN2, SLC11A2, SLC12A1, SLC12A2,
SLC12A4, SLC12A5, SLC12A6, SLC12A7, SLC16A14, SLC17A1, SLC17A5, SLC17A7, SLC17A9, SLC18A2, SLC18A3, SLC1A1, SLC1A5, SLC1A6, SLC20A2, SLC22A12, SLC22A13, SLC22A14, SLC22A2, SLC22A23, SLC22A3, SLC22A4, SLC22A5, SLC24A1, SLC25A1,
SLC25A10, SLC25A12, SLC25A13, SLC25A19, SLC25A2, SLC25A22, SLC25A28, SLC25A31, SLC25A35, SLC25A36, SLC25A39, SLC25A44, SLC25A47, SLC25A48, SLC25A5, SLC25A53, SLC26A10P, SLC26A3, SLC26A6, SLC26A7, SLC28A2, SLC29A1, SLC29A2, SLC29A3, SLC2A1,
SLC2A10, SLC2A3, SLC2A5, SLC30A2, SLC30A4, SLC30A5, SLC30A9, SLC35A2, SLC35A4, SLC35A5, SLC35B2, SLC35B3, SLC35B4, SLC35C1, SLC35D1, SLC35H1, SLC36A4, SLC37A1, SLC37A2, SLC38A10, SLC38A12, SLC38A2, SLC38A5, SLC38A8, SLC39A11,
SLC39A13, SLC41A2, SLC41A3, SLC43A1, SLC43A2, SLC44A1, SLC44A4, SLC45A1, SLC45A2, SLC45A4, SLC46A2, SLC4A1, SLC4A11, SLC4A2, SLC4A5, SLC4A7, SLC4A9, SLC52A2, SLC52A3, SLC5A3, SLC5A4, SLC60A1, SLC61A1, SLC66A1, SLC67A2,
SLC6A12, SLC6A14, SLC6A17, SLC6A18, SLC6A19, SLC6A20, SLC6A5, SLC6A9, SLC7A11, SLC7A3, SLC7A4, SLC7A5, SLC7A7, SLC7A9, SLC8A1, SLC8A3, SLC8B1, SLC9A4, SLC9A5, SLC9C1, SLC9D1, SLCO1B3, SLCO2B1, SLCO4A1, SLCO4C1,
SLCO5A1, SLF1, SLFN11, SLFN13, SLIT1, SLIT2, SLIT3, SLITRK4, SLITRK5, SLITRK6, SLTM, SLX4, SMAD2, SMAD3, SMAD4, SMARCA1, SMARCA4, SMARCAD1, SMARCAL1, SMARCB1, SMARCC2, SMC1A, SMC5, SMCHD1, SMG1,
SMG5, SMG6, SMG7, SMG9, SMO, SMOC2, SMOX, SMPD3, SMPD4, SMTN, SMTNL1, SMUG1, SMURF1, SMURF2, SNAPC4, SND1, SNED1, SNPH, SNRK, SNRNP200, SNRPA, SNTB1, SNW1, SNX1, SNX11,
SNX13, SNX16, SNX20, SNX25, SNX27, SNX32, SNX6, SNX7, SNX8, SNX9, SOBP, SOCS3, SOCS6, SOHLH2, SORBS1, SORBS2, SORBS3, SORCS1, SORCS2, SORCS3, SORL1, SORT1, SOST, SOX13, SOX3,
SOX30, SOX4, SOX5, SOX6, SOX9, SP1, SP100, SP110, SP140L, SP5, SP6, SPAG1, SPAG17, SPAG6, SPAG9, SPANXC, SPANXD, SPARC, SPAST, SPATA12, SPATA13, SPATA18, SPATA2, SPATA31F1, SPATA6,
SPATS2L, SPC25, SPDYE6, SPECC1, SPECC1L, SPEF2, SPEG, SPEM1, SPEN, SPG7, SPHK2, SPI1, SPIC, SPIDR, SPINK5, SPINK9, SPNS1, SPNS3, SPOCK2, SPON1, SPPL2C, SPRYD3, SPSB2, SPSB3, SPTAN1,
SPTB, SPTBN1, SPTBN2, SPTBN4, SPTBN5, SPTLC3, SQLE, SRA1, SRCAP, SRCIN1, SRF, SRGAP1, SRGAP3, SRP72, SRPK2, SRPX, SRPX2, SRRD, SRRM2, SRRT, SRSF4, SSH1, SSPN, SSR1, SSTR2,
SSU72, SSX7, ST13, ST18, ST3GAL3, ST6GAL1, ST6GAL2, ST6GALNAC2, ST7, ST8SIA1, ST8SIA4, STAB1, STAB2, STAC2, STAG2, STARD3, STARD9, STAT5A, STAT5B, STAT6, STAU1, STAU2, STEAP3, STIL, STIM1,
STK10, STK11, STK11IP, STK26, STK32A, STK33, STK36, STK38, STOML1, STON2, STOX2, STRA6, STRA8, STRBP, STS, STT3B, STUB1, STX11, STX18, STX1A, STX3, STX5, STXBP2, STXBP5L, SUCLG2,
SUDS3, SULF1, SULF2, SULT1C3, SULT2A1, SUMF1, SUMF2, SUN1, SUPT5H, SUPT6H, SURF6, SUSD1, SUSD2, SUSD3, SUSD4, SUSD5, SUZ12, SVEP1, SVIL, SVOPL, SWT1, SYCN, SYCP2, SYDE1, SYDE2,
SYMPK, SYN3, SYNDIG1, SYNE1, SYNE2, SYNE3, SYNGAP1, SYNJ1, SYNJ2, SYNJ2BP, SYNM, SYNPO2L, SYPL2, SYT10, SYT17, SYT2, SYT3, SYT8, SYTL2, SYTL4, SZT2, TAAR2, TAAR8, TACC2, TACR3,
TADA2A, TAF1, TAF12, TAF1B, TAF1C, TAF1L, TAF3, TAF4, TAF4B, TAF5L, TAF6, TAF6L, TAF7L, TAF9, TAFA1, TAFA5, TAGLN, TAL2, TALDO1, TANC1, TANC2, TAOK1, TAOK2, TAP1, TAPT1,
TARBP1, TARBP2, TARS1, TAS2R14, TAS2R16, TAS2R38, TASP1, TATDN2, TBC1D1, TBC1D13, TBC1D16, TBC1D17, TBC1D19, TBC1D2, TBC1D22B, TBC1D25, TBC1D26, TBC1D29P, TBC1D2B, TBC1D30, TBC1D31, TBC1D8, TBC1D9, TBC1D9B, TBCCD1,
TBCD, TBK1, TBKBP1, TBL1XR1, TBL2, TBL3, TBPL1, TBX21, TBX22, TBX6, TBXAS1, TCAF1, TCEAL1, TCERG1, TCERG1L, TCF15, TCF20, TCF25, TCF3, TCF7, TCF7L1, TCF7L2, TCOF1, TCP10L2, TCP10L3,
TCP11L1, TCP11L2, TCTN2, TDP1, TDP2, TDRD1, TDRD12, TDRD3, TDRD6, TDRD7, TDRD9, TEAD1, TEAD3, TECTA, TECTB, TEK, TEKT2, TEKT5, TELO2, TENM1, TENM2, TENM4, TENT5B, TEP1, TERF2,
TERT, TES, TESK1, TET1, TET2, TEX12, TEX13A, TEX14, TEX15, TEX2, TEX30, TEX38, TEX9, TFCP2L1, TFDP1, TFDP2, TFDP3, TFE3, TFPT, TG, TGFB1, TGFB1I1, TGFB2, TGFB3, TGFBR1,
TGFBRAP1, TGIF2LX, TGM2, TGM5, TGM6, TGM7, TH, THAP11, THAP4, THAP6, THAP7, THBD, THBS2, THBS4, THEMIS, THNSL1, THOC2, THOC5, THSD1, TIAM1, TIAM2, TICAM1, TIE1, TIGD6, TIMELESS,
TIMM10B, TIMM22, TIMP2, TIMP4, TIPARP, TIPE2, TIPE3, TJAP1, TJP1, TJP2, TKTL1, TLE1, TLE2, TLE4, TLK1, TLK2, TLN1, TLN2, TLR2, TLR8, TLR9, TLX3, TM4SF5, TM7SF2, TMC4,
TMC7, TMCC1, TMCC2, TMED10, TMED2, TMEM107, TMEM115, TMEM119, TMEM126B, TMEM130, TMEM131, TMEM132A, TMEM132B, TMEM132C, TMEM139, TMEM14EP, TMEM168, TMEM175, TMEM181, TMEM184B, TMEM190, TMEM204, TMEM213, TMEM218, TMEM222,
TMEM232, TMEM255A, TMEM255B, TMEM37, TMEM38A, TMEM39B, TMEM41A, TMEM43, TMEM50B, TMEM53, TMEM62, TMEM63B, TMEM64, TMEM67, TMEM74, TMEM82, TMEM87A, TMEM9, TMEM91, TMEM94, TMEM9B, TMF1, TMLHE, TMOD2, TMPO,
TMPRSS11B, TMPRSS11D, TMPRSS11E, TMPRSS6, TMPRSS9, TMSB4XP4, TMTC1, TMTC2, TMUB2, TNC, TNFAIP1, TNFRSF10B, TNFRSF11B, TNFRSF19, TNFRSF21, TNFRSF9, TNFSF12-TNFSF13, TNFSF13, TNFSF8, TNFSF9, TNIK, TNIP1, TNIP3, TNK2, TNKS2,
TNN, TNNI1, TNNT3, TNPO2, TNRC18, TNRC6A, TNRC6B, TNRC6C, TNS1, TNS4, TNXB, TOE1, TOGARAM1, TOGARAM2, TOM1L2, TOMM22, TONSL, TOP2A, TOPBP1, TOPORS, TOR1B, TP53BP1, TP53INP1, TP63, TP73,
TPCN1, TPCN2, TPD52, TPD52L1, TPM2, TPM3, TPMT, TPP1, TPPP, TPR, TPRA1, TPRN, TPST2, TRAF2, TRAF3, TRAF3IP2, TRAF3IP3, TRAIP, TRAK1, TRAM1, TRAM1L1, TRANK1, TRAPPC12, TRAPPC4, TRAPPC6A,
TRAPPC8, TRAPPC9, TRDN, TREH, TRERF1, TRH, TRHDE, TRIAP1, TRIM14, TRIM16, TRIM17, TRIM23, TRIM24, TRIM28, TRIM32, TRIM33, TRIM35, TRIM41, TRIM45, TRIM49, TRIM5, TRIM51, TRIM56, TRIM65, TRIM9,
TRIML1, TRIML2, TRIO, TRIOBP, TRIP11, TRIP12, TRIP13, TRIP6, TRIT1, TRMT1, TRMT10C, TRMT11, TRMT13, TRMT2A, TRMT44, TRO, TRPC3, TRPC4, TRPC4AP, TRPC5, TRPC7, TRPM2, TRPM3, TRPM4, TRPM5,
TRPM7, TRPS1, TRPV3, TRPV4, TRPV6, TRRAP, TSC1, TSC2, TSFM, TSGA10IP, TSHR, TSHZ1, TSHZ2, TSHZ3, TSKS, TSPAN10, TSPAN15, TSPAN17, TSPAN3, TSPOAP1, TSR1, TSSK1B, TSSK2, TSSK6, TSTD2,
TTBK1, TTBK2, TTC1, TTC12, TTC13, TTC14, TTC19, TTC21B, TTC24, TTC28, TTC3, TTC39A, TTC39C, TTC6, TTC7A, TTF1, TTK, TTL, TTLL10, TTLL13, TTLL3, TTLL4, TTLL5, TTLL9, TTN,
TTYH3, TUBA3C, TUBA3E, TUBG2, TUBGCP2, TUBGCP3, TUBGCP6, TULP1, TULP2, TULP4, TUSC3, TUT1, TUT7, TVP23C, TWF2, TXK, TXLNA, TXLNB, TXLNG, TXN, TXNIP, TXNRD2, TYRO3, TYSND1, TYW2,
TYW5, U2AF1, U2AF2, U2SURP, UAP1L1, UBA1, UBA5, UBA6, UBA7, UBAC2, UBAP2, UBAP2L, UBASH3A, UBB, UBE2J2, UBE2K, UBE2O, UBE2Q1, UBE2Q2, UBE2T, UBE3C, UBE4A, UBE4B, UBL7, UBLCP1,
UBN1, UBP1, UBQLN4, UBR2, UBR4, UBR5, UBTF, UBXN11, UBXN4, UBXN6, UCHL5, UCP3, UFL1, UFSP2, UGCG, UGDH, UGP2, UGT1A1, UGT1A10, UGT1A3, UGT1A4, UGT1A5, UGT1A6, UGT1A7, UGT1A8,
UGT1A9, UGT2A1, UGT2B7, UGT3A1, UHRF1, UIMC1, ULBP2, ULK2, ULK3, UNC13A, UNC13B, UNC13C, UNC13D, UNC45A, UNC45B, UNC5A, UNC5C, UNC5D, UNC79, UNC80, UNK, UPF1, UPF2, UPRT, UQCRFS1,
URB1, USF1, USF2, USH2A, USHBP1, USP1, USP13, USP14, USP15, USP17L2, USP18, USP19, USP2, USP20, USP21, USP24, USP25, USP28, USP33, USP34, USP35, USP38, USP4, USP40, USP42,
USP43, USP45, USP46, USP47, USP51, USP6, USP6NL, USP8, USP9X, UST, UTP20, UTRN, UTS2, UTS2B, UVSSA, UXS1, VAC14, VAMP8, VANGL2, VAPA, VARS1, VARS2, VAV1, VCAN, VCF1,
VCL, VCP, VCPIP1, VEGFC, VEGFD, VGF, VHLL, VILL, VIP, VLDLR, VMP1, VPS13A, VPS13B, VPS13C, VPS13D, VPS18, VPS25, VPS33B, VPS37A, VPS39, VPS45, VPS52, VPS54, VSIG1, VSIG10,
VSIG4, VSTM2A, VSTM4, VTCN1, VWA5A, VWA5B1, VWA5B2, VWDE, VWF, WAC, WAS, WASF2, WASHC4, WDFY2, WDFY3, WDFY4, WDR1, WDR17, WDR24, WDR25, WDR27, WDR3, WDR33, WDR35, WDR38,
WDR45B, WDR49, WDR53, WDR59, WDR62, WDR70, WDR72, WDR81, WDR91, WEE1, WFDC3, WFDC6, WFIKKN2, WFS1, WHRN, WIPF2, WIZ, WNK1, WNK3, WNT5B, WNT7A, WNT7B, WNT8B, WNT9B, WRN,
WSB1, WSCD1, WWC2, WWOX, XAB2, XBP1, XDH, XIAP, XIRP1, XIRP2, XKR6, XPA, XPC, XPO7, XRCC5, XRCC6, XRN1, XRN2, XYLB, YARS1, YBX3, YEATS2, YJEFN3, YLPM1, YME1L1,
YRDC, YWHAH, ZAP70, ZBBX, ZBED4, ZBP1, ZBTB1, ZBTB11, ZBTB17, ZBTB20, ZBTB25, ZBTB26, ZBTB32, ZBTB37, ZBTB38, ZBTB4, ZBTB40, ZBTB43, ZBTB45, ZBTB46, ZBTB48, ZBTB49, ZBTB6, ZBTB7C, ZBTB8A,
ZBTB9, ZC3H12A, ZC3H12B, ZC3H12C, ZC3H3, ZC3H4, ZC3H6, ZC3H7A, ZC3HAV1, ZCCHC12, ZCCHC14, ZCWPW2, ZDHHC11, ZDHHC16, ZDHHC17, ZDHHC18, ZDHHC20, ZDHHC5, ZEB1, ZEB2, ZER1, ZFAT, ZFC3H1, ZFHX3, ZFHX4,
ZFP28, ZFP36, ZFP36L2, ZFP41, ZFP64, ZFP69, ZFP82, ZFPM2, ZFTRAF1, ZFYVE1, ZFYVE16, ZFYVE26, ZFYVE9, ZGPAT, ZHX2, ZHX3, ZIC4, ZIM2, ZKSCAN4, ZKSCAN5, ZMAT2, ZMAT5, ZMPSTE24, ZMYM1, ZMYM3,
ZMYM5, ZMYM6, ZMYND8, ZNF12, ZNF132, ZNF134, ZNF136, ZNF14, ZNF155, ZNF174, ZNF18, ZNF182, ZNF184, ZNF197, ZNF202, ZNF208, ZNF213, ZNF214, ZNF217, ZNF23, ZNF236, ZNF239, ZNF251, ZNF254, ZNF266,
ZNF276, ZNF282, ZNF287, ZNF292, ZNF296, ZNF317, ZNF318, ZNF319, ZNF329, ZNF333, ZNF335, ZNF34, ZNF350, ZNF354B, ZNF354C, ZNF358, ZNF365, ZNF366, ZNF382, ZNF391, ZNF396, ZNF397, ZNF398, ZNF404, ZNF407,
ZNF414, ZNF415, ZNF423, ZNF432, ZNF436, ZNF44, ZNF442, ZNF445, ZNF446, ZNF451, ZNF460, ZNF462, ZNF471, ZNF473, ZNF484, ZNF485, ZNF490, ZNF493, ZNF496, ZNF512B, ZNF513, ZNF516, ZNF517, ZNF521, ZNF528,
ZNF532, ZNF534, ZNF536, ZNF541, ZNF543, ZNF550, ZNF552, ZNF556, ZNF557, ZNF560, ZNF561, ZNF57, ZNF570, ZNF571, ZNF573, ZNF577, ZNF583, ZNF584, ZNF589, ZNF592, ZNF598, ZNF600, ZNF606, ZNF607, ZNF609,
ZNF615, ZNF618, ZNF621, ZNF623, ZNF627, ZNF628, ZNF638, ZNF648, ZNF649, ZNF653, ZNF655, ZNF665, ZNF667, ZNF668, ZNF669, ZNF682, ZNF683, ZNF684, ZNF688, ZNF695, ZNF696, ZNF697, ZNF700, ZNF701, ZNF710,
ZNF713, ZNF714, ZNF724, ZNF737, ZNF74, ZNF747, ZNF75D, ZNF76, ZNF77, ZNF770, ZNF773, ZNF775, ZNF777, ZNF783, ZNF786, ZNF79, ZNF790, ZNF791, ZNF792, ZNF793, ZNF80, ZNF804A, ZNF805, ZNF808, ZNF821,
ZNF835, ZNF837, ZNF839, ZNF844, ZNF845, ZNF846, ZNF85, ZNF852, ZNF862, ZNF878, ZNF891, ZNF91, ZNF99, ZNHIT2, ZNRF3, ZPBP, ZRANB1, ZRANB3, ZSCAN10, ZSCAN18, ZSCAN20, ZSCAN22, ZSCAN23, ZSCAN30, ZSWIM1,
ZSWIM3, ZSWIM4, ZSWIM6, ZSWIM8, ZXDA, ZYG11A, ZYG11B, ZZEF1
